BATF (basic leucine zipper ATF-like transcription factor)
Homo sapiens, ChEA3 tissue library, pancreas

Content: genes co-expressed with the factor in samples of this tissue

Co-expressed genes (300):
VAV1, KLF2, AC009950.1, GIMAP2, RIN3, TAOK3, LCK, STK10, NHERF2, RAC2, BCL11B, MOB3A, GPSM3, APOL3, SLAMF6, PTPN6, IFI16, LSP1, PTPRE, ZFP91-CNTF, DEF6, MYO1G, CD2, PYCARD, CASP1,
ARHGDIB, GZMB, TRAC, IRAK3, ABI3, GVINP1, ARHGAP25, SKAP1, PRR5L, ARHGAP30, C1orf115, PIK3CG, MYO1F, SASH3, SNX20, LCP2, STK17B, CX3CR1, SELPLG, SP140, FCRL6, SPI1, FGR, FCGR3A, NKG7,
ITGB2, SLA, CD52, TAGAP, SIGLEC9, PTPN22, IL16, ARAP2, RCSD1, RASA3, AC005086.3, SLAMF7, IKZF1, WAS, PTK2B, GIMAP7, EFHD2, TBX21, FGFBP2, FGD3, GIMAP4, NCKAP1L, FYB1, PTPRCAP, AKNA,
TYROBP, DOCK8, IKZF3, CD247, NCF1B, PSTPIP1, TMEM71, LPAR5, GZMH, UBASH3A, TRAT1, JAML, EVI2B, GIMAP5, GNLY, GIMAP6, IRF1, APBB1IP, HCLS1, GZMA, CSK, HLA-DPB1, PILRA, PLEK, SAMD9L,
IRF8, SYK, TIPE2, GIMAP1, CD5L, PRAM1, FASLG, CARD8, TRAF3IP3, IRAG2, FERMT3, CD3E, MYD88, CLEC10A, CD48, NCR3, RASGRP4, DISC1, TXK, TASL, STK4, PYHIN1, FLI1, H4C13, CFP,
DOCK2, ARHGAP9, FAM78A, LY86, ATXN7L1, TRIM10, ITGAM, GIMAP8, LCP1, CCL14, CTB-133G6.1, SYTL3, MEFV, THEMIS, CYTIP, MEOX2, ARL11, AIF1, MATK, SH2B2, TRBC1, NCF2, HVCN1, SH2D1A, ARHGEF6,
TRIM34, PCED1B, CYTH4, PIK3R5, DOK2, TFEC, DOK3, BIN2, GAPT, KLRB1, DTHD1, GAB3, CRTAM, AL078584.1, PRF1, C1orf162, CLEC7A, LRRC25, FMNL1, PTPRC, ERG, GBP1, NME8, GPR65, HCK,
FLACC1, CD244, CST7, MNDA, IPCEF1, PRKCB, STAP1, ZNF366, GMFG, CEACAM3, RIPOR2, ICAM3, RASSF2, TRANK1, LYL1, MEF2C, GBP5, PIP4K2A, IFNG, FCER1G, C19orf38, FAM110A, PREX2, CTB-159G17.4, CYTH1,
ANO2, TRGC1, INPP5D, NCF1, NLRC3, CARD6, GMIP, H2BC14, SLC25A37, NFE2, FCN1, ADGRE1, ZEB2, AC013264.1, PPP1R18, ARHGAP15, CD53, RGS19, CD28, IL2RB, CNTRL, H3C11, SAMHD1, LILRA4, NCF4,
CORO1A, PLEKHO2, BTLA, BTK, LST1, DNASE1L3, GBP2, EPSTI1, THEMIS2, ZNF831, WIPF1, TRGV7, CALHM6, RASSF3, APOBEC3D, PLAC8, CTSW, IRF4, LILRA1, NINJ2, KLF1, NHSL2, SH2D3C, PALMD, AC079325.6,
BAZ1A, C11orf21, UPF2, TPO, XXBAC-BCX360G3.2, XXBAC-BPG554J19.2, SCLT1, BANK1, RAB8A, HSPA12B, TRGC2, SH2D2A, CEACAM21, CLECL1, GNGT2, EVI2A, BANP, SH3BGRL3, MTMR14, H2AC8, CD34, GNA15, FTH1P22, ZNF75A, RBM38,
TNFSF8, HLA-DPA1, PPP1R16B, IGHV1-3, MBNL3, RNF168, H2AC16, MPEG1, CA1, CYBB, PRKCQ, PHOSPHO1, IGHV4-34, PVRIG, SP110, FPR1, TBXAS1, ARRB2, FAM107A, ANP32B, CD160, VSIG2, TRAK2, GYPA, ARHGAP45
